MKNK1 (Homo sapiens): relations recorded in curated interaction databases

MKNK1 interacts with ABHD10 (BioGRID) [PMID 33961781]; AHNAK2 (BioGRID) [PMID 33961781]; AMOTL2 (BioGRID) [PMID 33961781]; APP (BioGRID) [PMID 21832049]; ATXN1 (IntAct) [PMID 32814053]; ATXN3 (IntAct/BioGRID) [PMID 21900206]; BOD1L1 (IntAct/BioGRID) [PMID 26496610]; BPIFA1 (BioGRID) [PMID 33961781]; CAMKK1 (IntAct/BioGRID) [PMID 32707033]; CCDC149 (IntAct/BioGRID) [PMID 32707033]; CCL16 (BioGRID) [PMID 33961781]; CPSF6 (IntAct/BioGRID) [PMID 32707033]; CREBBP (IntAct/BioGRID) [PMID 20936779]; CREM (IntAct/BioGRID) [PMID 32296183]; DDAH2 (IntAct/BioGRID) [PMID 21900206]; DNAJC7 (IntAct/BioGRID) [PMID 20936779]; DNTTIP2 (BioGRID) [PMID 36736316]; E2F1 (BIND) [PMID 12808131]; EGLN3 (BioGRID) [PMID 26972000]; EIF4E (BIND/IntAct/BioGRID/HPRD) [PMID 9878069, 10022874, 16111636]; EIF4G1 (BIND/IntAct/BioGRID/HPRD) [PMID 9878069, 24248602, 32707033]; EIF4G2 (BioGRID/HPRD) [PMID 9878069]; EIF4G3 (IntAct/BioGRID/HPRD) [PMID 9878069, 21900206]; FANCA (BioGRID) [PMID 14499622]; FRK (IntAct/BioGRID) [PMID 32707033].
MKNK1 interacts with GALNT2 (BioGRID) [PMID 35271311]; GATA4 (BioGRID) [PMID 35182466]; HGS (BioGRID) [PMID 21988832]; HIPK2 (BioGRID) [PMID 21988832]; HNRNPA1 (BIND) [PMID 16111636]; HSP90AB1 (IntAct/BioGRID) [PMID 20936779]; HTT (IntAct) [PMID 32814053]; ID1 (IntAct/BioGRID) [PMID 26496610]; KIF18A (IntAct/BioGRID) [PMID 26496610]; KIF1C (IntAct/BioGRID) [PMID 26496610]; LLGL2 (IntAct/BioGRID) [PMID 26496610]; MAPK1 (IntAct/BioGRID/HPRD) [PMID 9155017, 10922375, 31980649, 32296183, 32707033, 33961781]; MAPK11 (IntAct/BioGRID) [PMID 23602568]; MAPK14 (BIND/IntAct/BioGRID/HPRD) [PMID 9155018, 10922375, 11157753, 20936779, 23455922, 23602568 and 4 more]; MAPK3 (BIND/IntAct/BioGRID/HPRD) [PMID 9155018, 32707033]; MAX (BIND) [PMID 12808131]; MBP (HPRD) [PMID 9155018]; MKNK2 (IntAct/BioGRID) [PMID 32707033]; MOV10 (BioGRID) [PMID 22658674]; MYC (BIND) [PMID 12808131]; MYH13 (IntAct/BioGRID) [PMID 26496610]; NEDD8 (BioGRID) [PMID 36736316]; NUP210 (IntAct/BioGRID) [PMID 32707033]; NUP214 (IntAct/BioGRID) [PMID 32707033]; OPTN (IntAct) [PMID 32814053].
MKNK1 interacts with PAK2 (IntAct/BioGRID/HPRD) [PMID 15234964, 25241761]; PARD6B (IntAct/BioGRID) [PMID 26496610]; PDK1 (IntAct/BioGRID) [PMID 26496610]; PHAX (IntAct/BioGRID) [PMID 21900206]; PLA2G4A (BIND/HPRD) [PMID 10978317]; PPIA (IntAct/BioGRID) [PMID 26496610]; PPP2CA (IntAct) [PMID 20927323]; PRKDC (IntAct/BioGRID) [PMID 20936779]; PUSL1 (IntAct/BioGRID) [PMID 32707033]; RAB5A (IntAct/BioGRID) [PMID 26496610]; RAD50 (IntAct/BioGRID) [PMID 32707033]; RCN3 (BioGRID) [PMID 21988832]; RETSAT (BioGRID) [PMID 36736316]; RNASEH2B (IntAct/BioGRID) [PMID 26496610]; RNF40 (BioGRID) [PMID 35271311]; S100A2 (IntAct) [PMID 31837246]; S100A4 (IntAct) [PMID 31837246]; S100A6 (IntAct) [PMID 31837246]; S100P (IntAct) [PMID 31837246]; SEC16A (IntAct/BioGRID) [PMID 32707033]; SPRY2 (BioGRID) [PMID 16479008]; SUB1 (BioGRID) [PMID 35271311]; TAF1 (BIND) [PMID 12808131]; TNFRSF1B (BioGRID) [PMID 33961781]; TNIP2 (BioGRID) [PMID 21988832].
MKNK1 interacts with TP53 (IntAct/BioGRID) [PMID 32707033]; TRIM25 (BioGRID) [PMID 29117863]; UBE2D1 (IntAct/BioGRID) [PMID 21900206]; UBR5 (IntAct/BioGRID) [PMID 32707033]; XPO1 (BioGRID) [PMID 26673895]; ZNF585A (BioGRID) [PMID 26496610].
MKNK1 is in a complex with EIF4A1 (CORUM) [PMID 9878069]; EIF4E (CORUM) [PMID 9878069]; EIF4G1 (CORUM) [PMID 9878069].